# LINC01910

Organism: Homo sapiens
Source: Enrichr library lncHUB lncRNA Co-Expression
Set type: genes whose expression correlates most with the named gene across public RNA-seq samples
Resource: https://amp.pharm.mssm.edu/lnchub/

Genes (100):
AHNAK2, STRN, PTBP3, FHIP1A, IQGAP3, LAMA3, YES1, DCBLD1, VSTM5, HERC4, ERCC6, RUMY2, KIF18A, NET1, S100A16, GTPBP4, KIF14, LAD1, TUBA4A, SMCO2, RASAL2, CGAS, SERPINB5, DSG2, ATL2,
SPHK1, NOL10, SACK1H, SFT2D2, HDGF, KIF23, S100A10, PTPRK, AKR1E2, HBS1L, PPP1R13L, TRPV3, ARL5B, ADGRF4, DDX21, ZNF562, TAF1D, MEAK7, CHORDC1, BMAL2, SOCS6, RUMY4, TNS4, CT83, CYP27C1,
CDA, TASOR2, MYO1E, PLEC, CENPE, RHOD, LAMC2, MTFR2, LAMB3, S100A11, RUMY1, WDR43, ASPM, BMS1, CEP55, DSC2, MOCOS, RUMY3, PLEK2, GABRP, FOSL1, MASTL, RIN1, PHLDA2, H1-1,
CD58, GJB3, CDCP1, KIF20B, KCMF1, RBL1, PSME4, INAVA, ANXA2, HORMAD1, ROPN1B, CDCA8, ITGB4, VPS26A, AGO2, MCM10, ZNF146, PKP3, MTPAP, EPHA2, SACK1B, FSCN1, MELK, YWHAZ, ANLN
